Set: MP_ABNORMAL_NASAL_CAVITY_MORPHOLOGY
Species: Mus musculus
Database: MSigDB 2026.2.Mm, Mammalian Phenotype Ontology
Description: any structural anomaly of the cavity of the respiratory tract that extends from the nares to the pharynx; the nasal cavity is lined with ciliated mucosa
Exact source: MP:0002237

Members (32):
- Aldh1a3 (aldehyde dehydrogenase family 1, subfamily A3)
- Atp11a (ATPase, class VI, type 11A)
- Ccno (cyclin O)
- Cert1 (ceramide transporter 1)
- Cfap206 (cilia and flagella associated protein 206)
- Col2a1 (collagen, type II, alpha 1)
- Csgalnact1 (chondroitin sulfate N-acetylgalactosaminyltransferase 1)
- Dhcr7 (7-dehydrocholesterol reductase)
- E2f4 (E2F transcription factor 4)
- Eda (ectodysplasin-A)
- Ehbp1l1 (EH domain binding protein 1-like 1)
- Gas2l2 (growth arrest-specific 2 like 2)
- Gli3 (GLI-Kruppel family member GLI3)
- Gsc (goosecoid homeobox)
- Hesx1 (homeobox gene expressed in ES cells)
- Hhat (hedgehog acyltransferase)
- Morc2a (microrchidia 2A)
- Otx2 (orthodenticle homeobox 2)
- Pax6 (paired box 6)
- Pgap1 (post-GPI attachment to proteins 1)
- Psph (phosphoserine phosphatase)
- Rdh10 (retinol dehydrogenase 10 (all-trans))
- Rpgrip1l (Rpgrip1-like)
- Rpl38 (ribosomal protein L38)
- Sfn (stratifin)
- Sh3pxd2a (SH3 and PX domains 2A)
- Six1 (sine oculis-related homeobox 1)
- Smg9 (SMG9 nonsense mediated mRNA decay factor)
- Tcof1 (treacle ribosome biogenesis factor 1)
- Vax1 (ventral anterior homeobox 1)
- Zeb1 (zinc finger E-box binding homeobox 1)
- Zfp423 (zinc finger protein 423)
